Egr3 (early growth response 3)
Mus musculus, TFLink, small-scale evidence

Targets (5):
- Ctsl (cathepsin L): inferred by curator [TRED]; PMID 17202159
- Fasl (Fas ligand): inferred by curator [TRED, TRRUST]; PMID 9915863, 17202159, 29087512, 10755616, 9632757
- Ifngr1 (interferon gamma receptor 1): inferred by curator [TRRUST]; PMID 29087512, 23935197
- Ngfr (nerve growth factor receptor (TNFR superfamily, member 16)): inferred by curator [TRRUST]; PMID 29087512, 17916431
- Spint1 (serine protease inhibitor, Kunitz type 1): inferred by curator [TRED]; PMID 17202159
